Organism: Homo sapiens
Source: Harmonizome dataset GAD Gene-Disease Associations
Set type: disease
Association: gene-disease associations curated from genetic association studies
Measurement: genetic association by data aggregation from genome-wide association and other genetic association studies

Genes (12):
CLDN14, DLD, DNAAF4, HS6ST3, LRGUK, PHC1, SELP, SLAMF6, SLC35B4, TBXAS1, TMTC1, UBASH3B

Gene set: p-selectin
disease cluster belonging to disease group unknown (Genetic Association Database)
